# PMC4018451 F2

Organism: Homo sapiens
Source: Enrichr library PFOCR Pathways 2023
Set type: genes read from a pathway figure of a published paper
Resource: https://pfocr.wikipathways.org/

Genes (9):
- GSK3A (glycogen synthase kinase 3 alpha)
- PDK2 (pyruvate dehydrogenase kinase 2)
- TSC2 (TSC complex subunit 2)
- TSC1 (TSC complex subunit 1)
- PTEN (phosphatase and tensin homolog)
- MTOR (mechanistic target of rapamycin kinase)
- IRS1 (insulin receptor substrate 1)
- AKT1 (AKT serine/threonine kinase 1)
- PDK1 (pyruvate dehydrogenase kinase 1)

Study: PMC4018451
